COACH syndrome
Rattus norvegicus, Alliance of Genome Resources disease annotations

A syndrome characterized by autosomal recessive inheritance of cerebellar vermis hypo/aplasia, oligophrenia, ataxia, ocular coloboma, and hepatic fibrosis that has material basis in homozygous or compound heterozygous mutation in one of 3 genes (TMEM67, CC2D2A, RPGRIP1L).

Identifier: DOID:0111589
Synonyms: cerebellar vermis hypo-aplasia, oligophrenia, ataxia congenital, coloboma, and hepatic fibrosis; cerebellar vermis hypo-aplasia, oligophrenia, congenital ataxia, ocular coloboma, and hepatic fibrosis; Gentile syndrome; Joubert syndrome with congenital hepatic fibrosis; Joubert syndrome with hepatic defect; JS-H
Parent terms: is a autosomal recessive disease; is a coloboma; is a cholestasis; is a syndrome; is a liver disease; is a Ataxia; is a Multiple Abnormalities
Evidence codes: IEA electronic annotation

Associated genes (3):
- Rpgrip1l (Rpgrip1-like): implicated via orthology, IEA based on RPGRIP1L (Hsa)
- Cc2d2a (coiled-coil and C2 domain containing 2A): implicated via orthology, IEA based on CC2D2A (Hsa)
- Tmem67 (transmembrane protein 67): implicated via orthology, IEA based on TMEM67 (Hsa)
